# PMC4542378 F1

Organism: Homo sapiens
Source: Enrichr library PFOCR Pathways 2023
Set type: genes read from a pathway figure of a published paper
Resource: https://pfocr.wikipathways.org/

Genes (15):
- BRAF (B-Raf proto-oncogene, serine/threonine kinase)
- CEBPB (CCAAT enhancer binding protein beta)
- CRK (CRK proto-oncogene, adaptor protein)
- DAXX (death domain associated protein)
- EGF (epidermal growth factor)
- EGFR (epidermal growth factor receptor)
- ELK1 (ETS transcription factor ELK1)
- GRB2 (growth factor receptor bound protein 2)
- INSR (insulin receptor)
- IRS1 (insulin receptor substrate 1)
- MDM2 (MDM2 proto-oncogene)
- PDK1 (pyruvate dehydrogenase kinase 1)
- SRC (SRC proto-oncogene, non-receptor tyrosine kinase)
- TRADD (TNFRSF1A associated via death domain)
- TRAF2 (TNF receptor associated factor 2)

Study: PMC4542378
